Structure: antennal lobe projection neuron vPN
Species: Drosophila melanogaster
Database: Alliance of Genome Resources curated wild-type expression
Description: Antennal lobe projection neuron that derives from the ventral antennal lobe neuroblast.
Identifier: FBbt:00067351
Synonyms: vPN
Parent terms: is a antennal lobe projection neuron; is a BAla1 lineage neuron
Child terms with annotated genes: uniglomerular antennal lobe projection neuron vPN (4); adult antennal lobe projection neuron vPN (6)

Genes expressed here (4):
- Lim1 (LIM homeobox 1): (pupal stage P5(ii), immunohistochemistry) PMID:17276922
- ct (cut): (pupal stage P5(ii), immunohistochemistry) PMID:17276922
- Gr5a (Gustatory receptor 5a): (adult stage, in situ reporter) PMID:27478019
- Tmc (Transmembrane channel-like): (adult stage, in situ reporter) PMID:27478019

Further genes annotated to more specific terms (3):
Chi, Eaat2, Ten-a
